# resistance to chemicals: increased (soraphen A)

Organism: Saccharomyces cerevisiae S288C
Source: Saccharomyces Genome Database phenotype annotations

Genes whose perturbation gives this phenotype (7):
- DEG1 (pseudouridine synthase DEG1): null, classical genetics, increased resistance to a range of soraphen A concentrations (0.002 to 1 μg/ml) using a microtiter b PMID:29997346
- ELO1 (fatty acid elongase ELO1): null, classical genetics PMID:32212314
- ELP3 (Elongator subunit ELP3): null, classical genetics, increase in resistance to soraphen A relative to wt PMID:29997346
- SAP155 (Sap155p): null, classical genetics PMID:21060891
- SAP185 (Sap185p): null, classical genetics PMID:21060891
- SAP4 (Sap4p): null, classical genetics PMID:21060891
- SNF1 (AMP-activated serine/threonine-protein kinase catalytic subunit SNF1): null, classical genetics PMID:21060891; null, classical genetics, increase in resistance to soraphen A relative to wt PMID:29997346

Parent terms: is a resistance to chemicals: increased
